Organism: Caenorhabditis elegans
Source: Gene Ontology annotations
Aspect: biological process
Evidence codes: IEA electronic annotation; IMP mutant phenotype

Genes annotated directly (2):
- pat-3 (Integrin beta pat-3): involved in, IEA
- zig-6 (Zwei Ig domain protein zig-6): involved in, IMP PMID:12529635

Further genes annotated to more specific terms (246):
aat-6, abch-1, abhd-5.1, abhd-5.2, abtm-1, abts-1, abts-2, abts-3, acdh-11, aco-1, amt-1, amt-2, amt-3, amt-4, aqp-10, aqp-11, aqp-9, asps-1, atgl-1, atp-1, B0524.2, bet-1, C04G6.4, C30H6.8, C32D5.8,
C35B1.5, C48E7.6, calm-1, catp-1, catp-2, catp-3, catp-4, catp-5, catp-6, catp-7, catp-8, ccdc-47, cdf-1, cebp-1, ced-3, ced-4, ceh-6, ceh-60, cisd-1, cln-3.1, cln-3.2, clp-1, cnnm-1, cnnm-2, cnnm-3,
cnnm-4, cnnm-5, cpl-1, crt-1, csq-1, cutc-1, cyk-3, D1054.1, D2023.6, D2092.4, daf-2, dnj-27, dpy-11, dyb-1, dyc-1, dyf-11, dys-1, eat-6, egl-15, emre-1, erp-44.1, erp-44.3, F02E9.1, F17B5.1, F22B5.10,
F29B9.5, F35G2.1, F41H10.5, F47B7.2, F55H2.5, fat-7, fitm-2, fld-1, frh-1, ftn-1, ftn-2, gck-3, glrx-3, gpdh-2, gphr-1, gphr-2, gpx-5, gpx-6, gpx-7, gsr-1, hif-1, hizr-1, hop-1, hxk-1, hxk-2,
hxk-3, iscu-1, K09A9.6, K12H6.6, kri-1, laat-1, lid-1, lipl-5, M02B1.3, M02D8.3, mboa-1, mca-1, mca-2, mca-3, mcu-1, micu-1, micu-3, miro-1, ncr-1, ncr-2, ncx-10, ncx-2, ncx-3, ncx-4, ncx-5,
ncx-6, ncx-7, ncx-8, ncx-9, nhr-8, nhx-1, nhx-2, nhx-3, nhx-5, nhx-6, nhx-9, nkb-1, nkb-2, nkb-3, nrfl-1, nxnr-1, ooc-3, pat-2, pat-4, pat-6, pbo-4, pck-1, pck-2, pck-3, pdfr-1,
pdi-3, pdzd-8, pept-1, pmr-1, png-1, pqm-1, prdx-2, prdx-3, prdx-6, R05H5.3, rab-14, rhr-1, rhr-2, ril-2, sca-1, sco-1, sel-12, selt-1.1, selt-1.2, slc-30A5, slc-30A9, smf-1, smf-2, smf-3, smo-1,
snpn-1, spe-4, spe-41, spe-5, stim-1, stn-1, sur-7, T05F1.11, T07A9.12, T10H10.2, T12D8.10, T20D4.7, T28A11.13, tag-65, tpi-1, trp-1, trp-2, trx-1, trx-2, trx-3, trx-4, trx-5, trxr-1, trxr-2, txdc-12.1,
txl-1, unc-112, unc-132, unc-32, unc-52, unc-55, unc-62, unc-68, unc-70, unc-80, unc-93, unc-97, vha-1, vha-10, vha-12, vha-13, vha-14, vha-15, vha-16, vha-18, vha-19, vha-2, vha-20, vha-5, vha-6,
vha-7, vha-9, W01A8.8, W01B11.6, W07E11.1, wnk-1, Y39A1A.22, Y41E3.8, Y48G8AL.13, Y49E10.4, Y54F10AL.1, Y55F3AR.2, Y73B6BL.12, Y92H12A.5, zipt-13, zipt-15, zipt-16, zipt-17, zipt-7.1, zipt-7.2, ZK973.11

GO term: homeostatic process
Any biological process involved in the maintenance of an internal steady state. Homeostasis allows cells and organisms to maintain stable internal conditions despite varying external conditions.
Identifier: GO:0042592
Synonyms: homeostasis
Parent terms: is a biological_process
Child terms with annotated genes: cellular homeostasis (192); multicellular organismal-level homeostasis (14); chemical homeostasis (175)
